Organism: Homo sapiens
Source: Harmonizome dataset DisGeNET Gene-Disease Associations
Set type: disease
Association: gene-disease associations curated from genetic association studies
Measurement: genetic association by data aggregation from genome-wide association and other genetic association studies

Genes (31):
- HEY2 (hes related family bHLH transcription factor with YRPW motif 2)
- ACVR1 (activin A receptor type 1)
- DLL3 (delta like canonical Notch ligand 3)
- MET (MET proto-oncogene, receptor tyrosine kinase)
- NDRG1 (N-myc downstream regulated 1)
- AR (androgen receptor)
- HGF (hepatocyte growth factor)
- BCL2 (BCL2 apoptosis regulator)
- PTPN11 (protein tyrosine phosphatase non-receptor type 11)
- MMP3 (matrix metallopeptidase 3)
- NCOA3 (nuclear receptor coactivator 3)
- HIF1A (hypoxia inducible factor 1 subunit alpha)
- LATS1 (large tumor suppressor kinase 1)
- MMP9 (matrix metallopeptidase 9)
- HEY1 (hes related family bHLH transcription factor with YRPW motif 1)
- NOTCH2 (notch receptor 2)
- KIAA1549 (KIAA1549)
- KRAS (KRas proto-oncogene, GTPase)
- FGFR1 (fibroblast growth factor receptor 1)
- KDR (kinase insert domain receptor)
- ESR2 (estrogen receptor 2)
- NOTCH1 (notch receptor 1)
- ESR1 (estrogen receptor 1)
- LATS2 (large tumor suppressor kinase 2)
- NTRK2 (neurotrophic receptor tyrosine kinase 2)
- IDH2 (isocitrate dehydrogenase (NADP(+)) 2)
- BAX (BCL2 associated X, apoptosis regulator)
- BRAF (B-Raf proto-oncogene, serine/threonine kinase)
- TP53 (tumor protein p53)
- IDH1 (isocitrate dehydrogenase (NADP(+)) 1)
- NF1 (neurofibromin 1)

Gene list: Fibrillary Astrocytoma
An astrocytoma that is characterized as a low grade astrocytoma and has_material_basis_in neoplastic astrocytes. (Human Disease Ontology, DOID_6726)
Link: https://www.disgenet.org/browser/0/1/0/C0334582
